# lymphocyte differentiation

Organism: Xenopus tropicalis
Source: Gene Ontology annotations
Aspect: biological process
Evidence codes: IEA electronic annotation

The process in which a relatively unspecialized precursor cell acquires specialized features of a lymphocyte. A lymphocyte is a leukocyte commonly found in the blood and lymph that has the characteristics of a large nucleus, a neutral staining cytoplasm, and prominent heterochromatin.

Genes annotated directly (1):
- relb (v-rel avian reticuloendotheliosis viral oncogene homolog B): acts upstream of or within, IEA

Further genes annotated to more specific terms (15):
- axl (AXL receptor tyrosine kinase)
- batf (basic leucine zipper transcription factor, ATF-like)
- cd3e (CD3e molecule)
- cd3g (CD3g molecule)
- cd79a (CD79a molecule)
- cd79b (CD79b molecule)
- eomes (eomesodermin)
- flt3 (fms related tyrosine kinase 3)
- itk (IL2-inducible T cell kinase)
- kit (KIT proto-oncogene receptor tyrosine kinase)
- lck (LCK proto-oncogene, Src family tyrosine kinase)
- LOC100489117
- rabl3 (RAB, member of RAS oncogene family-like 3)
- rag1 (recombination activating gene 1)
- tpd52 (tumor protein D52)

Identifier: GO:0030098
Synonyms: lymphocyte cell differentiation; lymphocytic blood cell differentiation
Parent terms: is a lymphocyte activation; is a mononuclear cell differentiation
Child terms with annotated genes: natural killer cell differentiation (2); B cell differentiation (7); T cell differentiation (9)
